Relations of Homo sapiens RPP14 in curated interaction databases, through Pathway Commons

RPP14 interacts with A2M (IntAct/BioGRID) [PMID 21900206]; ACTN2 (IntAct/BioGRID) [PMID 32296183]; ANKHD1 (HPRD) [PMID 14743216]; ATP5F1B (IntAct/BioGRID) [PMID 21900206]; ATXN1 (HPRD) [PMID 16713569]; C18orf21 (IntAct/BioGRID) [PMID 28514442, 33961781]; CAPZB (IntAct/BioGRID) [PMID 21900206]; CDSN (BioGRID) [PMID 33961781]; CHUK (HPRD) [PMID 14743216]; CLIC2 (BioGRID) [PMID 33961781]; CUL1 (HPRD) [PMID 14743216]; DOCK7 (IntAct/BioGRID) [PMID 21900206]; ELAVL1 (BioGRID) [PMID 19322201]; ESR2 (BioGRID) [PMID 29509190]; EXOSC8 (BIND/IntAct/BioGRID/HPRD) [PMID 11158571, 11929972, 32296183]; FBXW11 (HPRD) [PMID 14743216]; GEMIN2 (IntAct/BioGRID) [PMID 32296183]; HSCB (BioGRID) [PMID 28380382]; IGFBP5 (BioGRID) [PMID 33961781]; IGSF21 (IntAct/BioGRID) [PMID 16169070]; IKBKE (HPRD) [PMID 14743216]; KMT2B (IntAct/BioGRID) [PMID 21900206]; KPRP (BioGRID) [PMID 33961781]; LIMD1 (BIND/HPRD) [PMID 11158571]; MKI67 (IntAct/BioGRID) [PMID 26949251].
RPP14 interacts with MOB3B (BioGRID) [PMID 37536630]; MOB3C (BioGRID) [PMID 37536630]; MSH2 (IntAct/BioGRID) [PMID 21900206]; MTX2 (HPRD) [PMID 14743216, 18186651]; NEPRO (BioGRID) [PMID 26472758, 33961781]; NFKB2 (HPRD) [PMID 14743216]; NOVA1 (IntAct/BioGRID) [PMID 21900206]; NPM1 (BioGRID) [PMID 33961781]; NPM3 (BioGRID) [PMID 33961781]; PCNA (IntAct) [PMID 26030842]; PKM (IntAct/BioGRID) [PMID 21900206]; POP1 (IntAct/BioGRID) [PMID 30454648, 33961781]; POP4 (IntAct/BioGRID/HPRD) [PMID 15096576, 26186194, 28514442, 30454648, 33961781]; POP5 (BIND/IntAct/BioGRID/HPRD) [PMID 15096576, 30454648, 33961781]; POP7 (IntAct/BioGRID) [PMID 30454648, 33961781]; PPP6C (HPRD) [PMID 14743216, 18186651]; PPP6R1 (HPRD) [PMID 14743216]; PSME1 (IntAct/BioGRID) [PMID 21900206]; RARA (BioGRID) [PMID 33961781]; RBM4B (BioGRID) [PMID 33961781]; REL (HPRD) [PMID 14743216]; RELA (HPRD) [PMID 14743216]; RPP21 (IntAct/BioGRID) [PMID 28514442, 30454648, 33961781]; RPP25 (IntAct/BioGRID/HPRD) [PMID 15096576, 26186194, 28514442, 30454648, 33961781]; RPP25L (BioGRID) [PMID 33961781].
RPP14 interacts with RPP30 (BIND/IntAct/BioGRID/HPRD) [PMID 15096576, 28514442, 30454648, 32296183, 33961781, 35271311]; RPP38 (IntAct/BioGRID/HPRD) [PMID 11455963, 30454648, 33961781]; RPP40 (BIND/IntAct/BioGRID/HPRD) [PMID 15096576, 30454648, 33961781]; SKP1 (HPRD) [PMID 14743216]; SLCO2B1 (HPRD) [PMID 16169070]; SNRPC (BioGRID) [PMID 33961781]; SSB (BioGRID) [PMID 35271311]; WIZ (IntAct/BioGRID) [PMID 21900206]; ZNF277 (IntAct/BioGRID) [PMID 32296183]; ZRANB1 (BioGRID) [PMID 35944360].
RPP14 is in a complex with POP1 (IntAct/CORUM) [PMID 14681455, 15096576, 16723659, 30454648, 34638646]; POP4 (IntAct/CORUM) [PMID 14681455, 15096576, 16723659, 30454648, 34638646]; POP5 (IntAct/CORUM) [PMID 14681455, 15096576, 16723659, 30454648, 34638646]; POP7 (IntAct/CORUM) [PMID 14681455, 15096576, 16723659, 30454648, 34638646]; RPP21 (IntAct/CORUM) [PMID 14681455, 15096576, 16723659, 30454648, 34638646]; RPP25 (IntAct/CORUM) [PMID 14681455, 15096576, 16723659, 30454648, 34638646]; RPP30 (IntAct/CORUM) [PMID 14681455, 15096576, 16723659, 30454648, 34638646]; RPP38 (IntAct/CORUM) [PMID 14681455, 15096576, 16723659, 30454648, 34638646]; RPP40 (IntAct/CORUM) [PMID 14681455, 15096576, 16723659, 30454648, 34638646].